Organism: Homo sapiens
Source: Harmonizome

AGL (4-alpha-glucanotransferase activity; Catalysis of the transfer of a segment of a (1->4)-alpha-D-glucan to a new 4-position in an acceptor, which may be glucose or (1->4)-alpha-D-glucan. (Gene Ontology, GO_0004134))
NAGA (alpha-n-acetylgalactosaminidase activity; Catalysis of the hydrolysis of terminal non-reducing N-acetyl-D-galactosamine residues in N-acetyl-alpha-D-galactosaminides. (Gene Ontology, GO_0008456))
MOCS3 (molybdopterin-synthase adenylyltransferase activity; Catalysis of the reaction: ATP [molybdopterin-synthase sulfur-carrier protein]-Gly-Gly = diphosphate [molybdopterin-synthase sulfur-carrier protein]-Gly-Gly-AMP. (Gene Ontology, GO_0061605))
PAPSS1, PAPSS2 (sulfate adenylyltransferase (atp) activity; Catalysis of the reaction: ATP + sulfate = diphosphate + adenylylsulfate. (Gene Ontology, GO_0004781))
SLC13A1, SLC13A4 (sodium:sulfate symporter activity; Catalysis of the transfer of a solute or solutes from one side of a membrane to the other according to the reaction: sulfate(out) + Na+(out) = sulfate(in) + Na+(in). (Gene Ontology, GO_0015382))
ALG12, ALG2 (alpha-1,6-mannosyltransferase activity; Catalysis of the transfer of a mannose residue to an oligosaccharide, forming an alpha-(1->6) linkage. (Gene Ontology, GO_0000009))
FASN (3-hydroxyacyl-[acyl-carrier-protein] dehydratase activity; Catalysis of the reaction: a (3R)-3-hydroxyacyl-[acyl-carrier protein] = H2O + a trans-delta2-enoyl-acyl-[acyl-carrier protein]. (Gene Ontology, GO_0019171))
BCAT1, BCAT2 (l-valine transaminase activity; Catalysis of the reaction: 2-oxoglutarate + L-valine = 3-methyl-2-oxobutanoic acid + L-glutamatic acid. (Gene Ontology, GO_0052655))
NAALAD2 (n-formylglutamate deformylase activity; Catalysis of the reaction: N-formyl-L-glutamate + H(2)O = L-glutamate + formate. (Gene Ontology, GO_0050129))
IQGAP3 (myosin vi light chain binding; Interacting selectively and non-covalently with a light chain of a myosin VI complex. (Gene Ontology, GO_0070856))
IL2RA, IL2RB, IL2RG (interleukin-2 receptor activity; Combining with interleukin-2 and transmitting the signal from one side of the membrane to the other to initiate a change in cell activity. (Gene Ontology, GO_0004911))
CCKAR, CCKBR (cholecystokinin receptor activity; Combining with cholecystokinin and transmitting the signal across the membrane by activating an associated G-protein to initiate a change in cell activity. Cholecystokinin can act as a neuropeptide or as a gastrointestinal hormone. (Gene Ontology, GO_0004951))
BCAM, RPSA (laminin receptor activity; Combining with a laminin, a glycoprotein that constitutes the majority of proteins in the basement membrane, to initiate a change in cell activity. (Gene Ontology, GO_0005055))
LTBP1 (microfibril binding; Interacting selectively and non-covalently with a microfibril, any small fibril occurring in biological material. (Gene Ontology, GO_0050436))
PFAS (phosphoribosylformylglycinamidine synthase activity; Catalysis of the reaction: N(2)-formyl-N(1)-(5-phospho-D-ribosyl)glycinamide + L-glutamine + ATP + H(2)O = 2-(formamido)-N(1)-(5-phospho-D-ribosyl)acetamidine + L-glutamate + ADP + 2 H(+) + phosphate. (Gene Ontology, GO_0004642))
FBL (protein-glutamine n-methyltransferase activity; Catalysis of the reaction: S-adenosyl-L-methionine + protein L-glutamine = S-adenosyl-L-homocysteine + protein N-methyl-L-glutamine. (Gene Ontology, GO_0036009))
DTD1, DTD2 (d-tyrosyl-trna(tyr) deacylase activity; Catalysis of the reaction: D-tyrosyl-tRNA(Tyr) = D-tyrosine + tRNA(Tyr). Hydrolysis of the removal of D-tyrosine from tyrosine residues in charged tRNA. (Gene Ontology, GO_0051500))
FAM76B, OTUB1, SENP8, USP21 (nedd8-specific protease activity; Catalysis of the hydrolysis of NEDD8, a small ubiquitin-related modifier, from previously neddylated substrates. (Gene Ontology, GO_0019784))
TRMT1, TRMT1L (trna (guanine-n2-)-methyltransferase activity; Catalysis of the reaction: S-adenosyl-L-methionine + tRNA containing guanine = S-adenosyl-L-homocysteine + tRNA containing N2-methylguanine. (Gene Ontology, GO_0004809))
MTRR (aquacobalamin reductase (nadph) activity; Catalysis of the reaction: 2 cob(II)alamin + NADP+ = 2 aquacob(III)alamin + NADPH + H+. (Gene Ontology, GO_0050444))
PRDX1, PRDX2, PRDX3, PRDX4 (thioredoxin peroxidase activity; Catalysis of the reaction: thioredoxin + hydrogen peroxide = thioredoxin disulfide + H2O. (Gene Ontology, GO_0008379))
ABO (fucosylgalactoside 3-alpha-galactosyltransferase activity; Catalysis of the reaction: UDP-galactose + glycoprotein-alpha-L-fucosyl-(1,2)-D-galactose = UDP + glycoprotein-alpha-D-galactosyl-(1,3)-(alpha-L-fucosyl-(1,2))-D-galactose. (Gene Ontology, GO_0004381))
TGDS (dtdp-glucose 4,6-dehydratase activity; Catalysis of the reaction: dTDP-glucose = dTDP-4-dehydro-6-deoxy-alpha-D-glucose + H(2)O. (Gene Ontology, GO_0008460))
ATP2B4, BAD, MYOZ2, PPP3CB, SLC9A1, SOD1 (protein phosphatase 2b binding; Interacting selectively and non-covalently with the enzyme protein phosphatase 2B. (Gene Ontology, GO_0030346))
GART (phosphoribosylglycinamide formyltransferase activity; Catalysis of the reaction: 10-formyltetrahydrofolate + N1-(5-phospho-D-ribosyl)glycinamide = tetrahydrofolate + N2-formyl-N1-(5-phospho-D-ribosyl)glycinamide. (Gene Ontology, GO_0004644))
INMT (amine n-methyltransferase activity; Catalysis of the reaction: S-adenosyl-L-methionine + an amine = S-adenosyl-L-homocysteine + a methylated amine. (Gene Ontology, GO_0030748))
CELF1, CELF4 (bre binding; Interacting selectively and non-covalently with the RNA element BRE (Bruno response element). (Gene Ontology, GO_0042835))
C1QBP, CTSH, CTSV (kininogen binding; Interacting selectively and non-covalently with a kininogen, any of a group of plasma proteins that are kinin precursors. (Gene Ontology, GO_0030984))
ISG20 (exoribonuclease ii activity; Catalysis of the reaction: RNA + H2O = 5'-phosphomononucleotides. Cleaves RNA in the 3' to 5' direction. (Gene Ontology, GO_0008859))
MDH1 (diiodophenylpyruvate reductase activity; Catalysis of the reaction: 3-(3,5-diiodo-4-hydroxyphenyl)lactate + NAD(+) = 3-(3,5-diiodo-4-hydroxyphenyl)pyruvate + H(+) + NADH. (Gene Ontology, GO_0047860))

Collection: GO Molecular Function Annotations 2015
